Organism: Homo sapiens
Source: miEAA, NPInter mature

microRNAs (4):
- hsa-miR-1203
- hsa-miR-1470
- hsa-miR-2115-3p
- hsa-miR-3116

microRNA set: TBL3
